microRNA set: regulation of acetylcholine uptake (GO:0051631)
Species: Homo sapiens
Database: miEAA, GO Annotations indirect mature

microRNAs (1):
hsa-miR-100-5p
